Felis catus: curated Gene Ontology annotations (part 4 of 4)
Source: UniProt-GOA
Evidence codes: EXP inferred from experiment; IDA direct assay; IPI physical interaction; ISS sequence or structural similarity; ND no data; TAS traceable author statement

regulation of heart contraction (biological process, GO:0008016)
- Q8HYJ1: involved in, ISS

regulation of inflammatory response (biological process, GO:0050727)
- CASP1: involved in, ISS

regulation of insulin secretion (biological process, GO:0050796)
- CCL5: involved in, ISS
- IL6: involved in, ISS

regulation of mRNA splicing, via spliceosome (biological process, GO:0048024)
- QKI: involved in, ISS

regulation of macrophage migration (biological process, GO:1905521)
- CSF1R: involved in, ISS

regulation of mast cell degranulation (biological process, GO:0043304)
- FES: involved in, ISS

regulation of mitochondrial membrane permeability (biological process, GO:0046902)
- bcl-2: involved in, ISS

regulation of mitochondrial membrane potential (biological process, GO:0051881)
- bax: involved in, ISS
- bcl-2: involved in, ISS

regulation of natural killer cell activation (biological process, GO:0032814)
- LEP: involved in, ISS

regulation of natural killer cell mediated cytotoxicity (biological process, GO:0042269)
- LEP: involved in, ISS

regulation of natural killer cell proliferation (biological process, GO:0032817)
- LEP: involved in, ISS

regulation of nitric-oxide synthase activity (biological process, GO:0050999)
- LEP: involved in, ISS

regulation of protein localization (biological process, GO:0032880)
- OOEP: involved in, ISS

regulation of protein stability (biological process, GO:0031647)
- CASP3: involved in, ISS

regulation of receptor signaling pathway via JAK-STAT (biological process, GO:0046425)
- EGF: involved in, ISS

regulation of response to food (biological process, GO:0032095)
- GHRL: involved in, ISS

regulation of sensory perception of pain (biological process, GO:0051930)
- C5NM73: involved in, ISS

regulation of signaling receptor activity (biological process, GO:0010469)
- CGA: involved in, ISS

regulation of somatic stem cell population maintenance (biological process, GO:1904672)
- MYC: involved in, ISS

regulation of telomere maintenance (biological process, GO:0032204)
- MYC: involved in, ISS

regulation of testosterone biosynthetic process (biological process, GO:2000224)
- BGLAP: involved in, ISS

regulation of transcription by RNA polymerase II (biological process, GO:0006357)
- INHBA: involved in, ISS

regulation of vascular endothelial growth factor signaling pathway (biological process, GO:1900746)
- CD63: involved in, ISS

regulation of viral genome replication (biological process, GO:0045069)
- PPIA: involved in, ISS

release of cytochrome c from mitochondria (biological process, GO:0001836)
- bax: involved in, ISS
- bcl-2: involved in, ISS

release of matrix enzymes from mitochondria (biological process, GO:0032976)
- bax: involved in, ISS

release of sequestered calcium ion into cytosol by sarcoplasmic reticulum (biological process, GO:0014808)
- C5NM73: involved in, ISS

renal absorption (biological process, GO:0070293)
- KCNQ1: involved in, ISS

replication fork processing (biological process, GO:0031297)
- OOEP: involved in, ISS

respiratory chain complex IV assembly (biological process, GO:0008535)
- MT-CO3: involved in, ISS

response to activity (biological process, GO:0014823)
- IL6: involved in, ISS

response to calcium ion (biological process, GO:0051592)
- Q8HYJ1: involved in, ISS

response to cholesterol (biological process, GO:0070723)
- C5NM73: involved in, ISS

response to copper ion (biological process, GO:0046688)
- IL1A: involved in, ISS

response to glucocorticoid (biological process, GO:0051384)
- IL10: involved in, ISS

response to glucose (biological process, GO:0009749)
- LPL: involved in, ISS
- apM1: involved in, ISS

response to heat (biological process, GO:0009408)
- PSIP1: involved in, ISS

response to insulin (biological process, GO:0032868)
- LEP: involved in, ISS

response to molecule of bacterial origin (biological process, GO:0002237)
- IL10: involved in, ISS

response to oxidative stress (biological process, GO:0006979)
- PSIP1: involved in, ISS

response to toxic substance (biological process, GO:0009636)
- bax: involved in, ISS
- C5NM73: involved in, ISS

response to tumor necrosis factor (biological process, GO:0034612)
- apM1: involved in, ISS

response to wounding (biological process, GO:0009611)
- Q6X2S3: involved in, ISS
- PDGFB: involved in, ISS

response to xenobiotic stimulus (biological process, GO:0009410)
- MYC: involved in, ISS

retinol metabolic process (biological process, GO:0042572)
- CYP1A2: involved in, ISS
- CYP1A1: involved in, ISS

ribosomal small subunit biogenesis (biological process, GO:0042274)
- RPS3A: involved in, ISS
- RPS17: involved in, ISS
- RPS7: involved in, ISS
- RPS4X: involved in, ISS

roof of mouth development (biological process, GO:0060021)
- INHBA: involved in, ISS

ruffle organization (biological process, GO:0031529)
- CSF1R: involved in, ISS

semaphorin-plexin signaling pathway (biological process, GO:0071526)
- MET: involved in, ISS

sexual reproduction (biological process, GO:0019953)
- LEP: involved in, ISS

signaling (biological process, GO:0023052)
- C5NM73: involved in, ISS

single fertilization (biological process, GO:0007338)
- HEXB: involved in, ISS
- CD9: involved in, ISS

skeletal muscle fiber development (biological process, GO:0048741)
- CAV2: involved in, ISS

skeletal muscle hypertrophy (biological process, GO:0014734)
- MYOC: involved in, ISS

sodium ion transmembrane transport (biological process, GO:0035725)
- SLC8A1: involved in, ISS

sperm-egg recognition (biological process, GO:0035036)
- CD9: involved in, ISS

spermatogenesis (biological process, GO:0007283)
- ASZ1: involved in, ISS
- KIT: involved in, ISS

spliceosomal snRNP assembly (biological process, GO:0000387)
- SMN1: involved in, ISS

spliceosome-depend formation of circular RNA (biological process, GO:0160091)
- QKI: involved in, ISS

stem cell differentiation (biological process, GO:0048863)
- KIT: involved in, ISS

steroid metabolic process (biological process, GO:0008202)
- CYP21 (Steroid 21-hydroxylase): involved in, ISS
- CYP17A1: involved in, ISS

synapse pruning (biological process, GO:0098883)
- CASP3: involved in, ISS

thyroid hormone catabolic process (biological process, GO:0042404)
- DIO1: involved in, ISS

thyroid-stimulating hormone signaling pathway (biological process, GO:0038194)
- TSHR: involved in, ISS

tissue homeostasis (biological process, GO:0001894)
- CD34: involved in, ISS

transducin-mediated opsin signaling pathway (biological process, GO:0141190)
- RHO: involved in, ISS

transferrin transport (biological process, GO:0033572)
- TFRC: involved in, ISS

translational elongation (biological process, GO:0006414)
- EEF1A1: involved in, ISS

transposable element silencing (biological process, GO:0010526)
- ASZ1: involved in, ISS

triglyceride catabolic process (biological process, GO:0019433)
- LPL: involved in, ISS

type B pancreatic cell proliferation (biological process, GO:0044342)
- BGLAP: involved in, ISS

vascular associated smooth muscle cell differentiation (biological process, GO:0035886)
- QKI: involved in, ISS

vascular endothelial growth factor production (biological process, GO:0010573)
- TNF: involved in, ISS
- IL1B: involved in, ISS
- IL6: involved in, ISS

ventricular cardiac muscle tissue morphogenesis (biological process, GO:0055010)
- Q8HYJ1: involved in, ISS

vesicle fusion (biological process, GO:0006906)
- CAV2: involved in, ISS PMID:12743374

visual perception (biological process, GO:0007601)
- OPN4: involved in, ISS

xanthine catabolic process (biological process, GO:0009115)
- XDH (Xanthine dehydrogenase/oxidase): involved in, ISS

zymogen activation (biological process, GO:0031638)
- F9: involved in, ISS
- CTSL: involved in, ISS

(2R)-hydroxyphenylpyruvate reductase [NAD(P)H] activity (molecular function, GO:0047995)
- MDH1 (Malate dehydrogenase, cytoplasmic): enables, ISS

1,4-alpha-glucan branching enzyme activity (molecular function, GO:0003844)
- GBE1: enables, ISS

11-cis retinal binding (molecular function, GO:0005502)
- RHO: enables, ISS
- OPN4: enables, ISS

17-hydroxyprogesterone 21-hydroxylase activity (molecular function, GO:0103069)
- CYP21: enables, ISS

2 iron, 2 sulfur cluster binding (molecular function, GO:0051537)
- XDH: enables, ISS

5S rRNA binding (molecular function, GO:0008097)
- MDM2: enables, ISS

ADP phosphatase activity (molecular function, GO:0043262)
- ALPL: enables, ISS

ATP hydrolysis activity (molecular function, GO:0016887)
- ALPL: enables, ISS

ATP-dependent DNA/DNA annealing activity (molecular function, GO:0036310)
- TP53: enables, ISS

BH3 domain binding (molecular function, GO:0051434)
- bax: enables, ISS

C-X-C motif chemokine 12 receptor activity (molecular function, GO:0038147)
- CXCR4: enables, ISS

CD40 receptor binding (molecular function, GO:0005174)
- CD40LG: enables, ISS

D1 dopamine receptor binding (molecular function, GO:0031748)
- CAV2: enables, ISS PMID:15569306

DNA binding (molecular function, GO:0003677)
- ALB: enables, ISS
- TP53: enables, ISS
- MYC: enables, ISS

DNA-binding transcription factor activity, RNA polymerase II-specific (molecular function, GO:0000981)
- MYC: enables, ISS
- TP53: enables, ISS

DNA-binding transcription factor binding (molecular function, GO:0140297)
- PSIP1: enables, ISS

DNA-binding transcription repressor activity, RNA polymerase II-specific (molecular function, GO:0001227)
- MAX: enables, ISS

E-box binding (molecular function, GO:0070888)
- MYC: enables, ISS

G protein activity (molecular function, GO:0003925)
- ADRB3: enables, ISS

G protein-coupled photoreceptor activity (molecular function, GO:0008020)
- RHO: enables, ISS
- OPN4: enables, ISS

G protein-coupled serotonin receptor activity (molecular function, GO:0004993)
- HTR1B: enables, ISS

GTPase activity (molecular function, GO:0003924)
- EEF1A1: enables, ISS

Hsp70 protein binding (molecular function, GO:0030544)
- CYP1A1: enables, ISS

Hsp90 protein binding (molecular function, GO:0051879)
- CYP1A1: enables, ISS

L-alanine:glyoxylate transaminase activity (molecular function, GO:0008453)
- AGXT: enables, ISS

L-malate dehydrogenase (NAD+) activity (molecular function, GO:0030060)
- MDH1: enables, ISS
- MDH2: enables, ISS

L-serine:pyruvate transaminase activity (molecular function, GO:0004760)
- AGXT: enables, ISS

N-acetylgalactosamine-4-sulfatase activity (molecular function, GO:0003943)
- ARSB: enables, ISS

N-acetyllactosaminide 3-alpha-galactosyltransferase activity (molecular function, GO:0047276)
- GGTA1: enables, ISS

NADH dehydrogenase (ubiquinone) activity (molecular function, GO:0008137)
- MT-ND2: enables, ISS
- MT-ND3: enables, ISS
- MT-ND4: enables, ISS
- MT-ND5: enables, ISS
- MT-ND1: enables, ISS
- MT-ND4L: enables, ISS
- MT-ND6: enables, ISS

P-type calcium transporter activity (molecular function, GO:0005388)
- ATP2A2: enables, ISS

P-type calcium transporter activity involved in regulation of cardiac muscle cell membrane potential (molecular function, GO:0086039)
- ATP2A2: enables, ISS

RNA binding (molecular function, GO:0003723)
- MDH2: enables, ISS

RNA polymerase II cis-regulatory region sequence-specific DNA binding (molecular function, GO:0000978)
- TP53: enables, ISS

acetylcholinesterase activity (molecular function, GO:0003990)
- BCHE (Cholinesterase): enables, ISS

actin binding (molecular function, GO:0003779)
- Q8HYJ1: enables, ISS

alanyl aminopeptidase activity (molecular function, GO:0016285)
- ANPEP: enables, ISS

alkaline phosphatase activity (molecular function, GO:0004035)
- ALPL: enables, IDA PMID:7574682

all-trans-retinyl-palmitate hydrolase, all-trans-retinol forming activity (molecular function, GO:0047376)
- PNLIP: enables, ISS

alpha-mannosidase activity (molecular function, GO:0004559)
- MAN2B1: enables, ISS

arylamine N-acetyltransferase activity (molecular function, GO:0004060)
- NAT1: enables, IDA PMID:10022754

beta-N-acetylhexosaminidase activity (molecular function, GO:0004563)
- HEXB: enables, ISS

beta-adrenergic receptor activity (molecular function, GO:0004939)
- ADRB3: enables, ISS

beta-galactosidase activity (molecular function, GO:0004565)
- GLB1: enables, ISS

beta1-adrenergic receptor activity (molecular function, GO:0004940)
- ADRB1: enables, ISS

beta2-adrenergic receptor activity (molecular function, GO:0004941)
- ADRB2: enables, ISS

beta3-adrenergic receptor activity (molecular function, GO:0015052)
- ADRB3: enables, ISS

calcium ion binding (molecular function, GO:0005509)
- ALPL: enables, ISS
- PVALB (Parvalbumin alpha): enables, ISS
- F9: enables, ISS
- SLC8A1: enables, ISS

calcium:sodium antiporter activity (molecular function, GO:0005432)
- SLC8A1: enables, ISS

cannabinoid receptor activity (molecular function, GO:0004949)
- CNR1: enables, ISS

carbohydrate binding (molecular function, GO:0030246)
- CD34: enables, ISS
- ZP3: enables, ISS

channel activity (molecular function, GO:0015267)
- bax: enables, ISS

chemoattractant activity (molecular function, GO:0042056)
- C5NM73: enables, ISS

chemokine activity (molecular function, GO:0008009)
- CXCL12: enables, ISS
- C5NM73: enables, ISS

chemokine receptor binding (molecular function, GO:0042379)
- CXCL12: enables, ISS

choline transmembrane transporter activity (molecular function, GO:0015220)
- FLVCR1: enables, ISS

cholinesterase activity (molecular function, GO:0004104)
- BCHE: enables, ISS

chromatin binding (molecular function, GO:0003682)
- PSIP1: enables, ISS

copper ion binding (molecular function, GO:0005507)
- PRNP: enables, ISS
- IL1A: enables, ISS
- TP53: enables, ISS

cyclin-dependent protein serine/threonine kinase inhibitor activity (molecular function, GO:0004861)
- CDKN1B (Cyclin-dependent kinase inhibitor 1B): enables, ISS

cysteine-type endopeptidase activity (molecular function, GO:0004197)
- CTSL: enables, ISS
- CASP1: enables, ISS
- CASP3: enables, ISS

cysteine-type endopeptidase inhibitor activity involved in apoptotic process (molecular function, GO:0043027)
- BIRC5: enables, ISS

cytochrome-c oxidase activity (molecular function, GO:0004129)
- MT-CO1: enables, ISS; contributes to, ISS
- MT-CO3: enables, ISS
- MT-CO2: enables, ISS; contributes to, ISS

cytokine activity (molecular function, GO:0005125)
- IL18: enables, ISS
- CSF2: enables, ISS
- INHBA: enables, ISS

cytokine binding (molecular function, GO:0019955)
- KIT: enables, ISS
- CSF1R: enables, ISS

delayed rectifier potassium channel activity (molecular function, GO:0005251)
- KCNQ1: enables, ISS
- KCNE1: enables, ISS

dipeptidyl-peptidase activity (molecular function, GO:0008239)
- DPP4: enables, ISS

double-stranded DNA binding (molecular function, GO:0003690)
- BRCA2: enables, ISS

endopeptidase activity (molecular function, GO:0004175)
- MMP7 (Matrilysin): enables, ISS
- F9: enables, ISS
- CTSL: enables, ISS
- CASP3: enables, ISS

enterobactin binding (molecular function, GO:1903981)
- ALB: enables, ISS

enzyme inhibitor activity (molecular function, GO:0004857)
- PDE6G: enables, ISS

erythropoietin receptor binding (molecular function, GO:0005128)
- EPO: enables, ISS

estrogen 16-alpha-hydroxylase activity (molecular function, GO:0101020)
- CYP1A2: enables, ISS
- CYP1A1: enables, ISS

estrogen 2-hydroxylase activity (molecular function, GO:0101021)
- CYP1A2: enables, ISS
- CYP1A1: enables, ISS

ethanolamine transmembrane transporter activity (molecular function, GO:0034228)
- FLVCR1: enables, ISS

fatty acid binding (molecular function, GO:0005504)
- ALB: enables, ISS

ferroxidase activity (molecular function, GO:0004322)
- FTH1: enables, ISS

flavin adenine dinucleotide binding (molecular function, GO:0050660)
- XDH: enables, ISS

follicle-stimulating hormone activity (molecular function, GO:0016913)
- CGA: enables, ISS

follicle-stimulating hormone receptor activity (molecular function, GO:0004963)
- FSHR: enables, ISS

gamma-tubulin binding (molecular function, GO:0043015)
- BRCA2: enables, ISS

ghrelin receptor binding (molecular function, GO:0031768)
- GHRL: enables, ISS

glucose-6-phosphatase activity (molecular function, GO:0004346)
- G6PC1: enables, ISS

glutamate decarboxylase activity (molecular function, GO:0004351)
- GAD1: enables, ISS

glyceraldehyde-3-phosphate dehydrogenase (NAD+) (phosphorylating) activity (molecular function, GO:0004365)
- GAPDH: enables, ISS

glycerophospholipid phospholipase A1 activity (molecular function, GO:0008970)
- LPL: enables, ISS

growth factor activity (molecular function, GO:0008083)
- PDGFB: enables, ISS

growth hormone-releasing hormone activity (molecular function, GO:0016608)
- GHRL: enables, ISS

heme binding (molecular function, GO:0020037)
- CYP1A2: enables, ISS
- CYP17A1: enables, ISS

heme transmembrane transporter activity (molecular function, GO:0015232)
- FLVCR1: enables, ISS

heparan sulfate binding (molecular function, GO:1904399)
- PPIA: enables, ISS

heparan sulfate proteoglycan binding (molecular function, GO:0043395)
- LPL: enables, ISS

heparin binding (molecular function, GO:0008201)
- CXCL8: enables, ISS
- LPL: enables, ISS

hormone activity (molecular function, GO:0005179)
- PTH: enables, ISS
- IAPP: enables, ISS
- GHRL: enables, ISS
- BGLAP: enables, ISS
- apM1: enables, ISS

identical protein binding (molecular function, GO:0042802)
- GAD1: enables, ISS

immunoglobulin receptor binding (molecular function, GO:0034987)
- FES: enables, ISS

inorganic diphosphate phosphatase activity (molecular function, GO:0004427)
- ALPL: enables, ISS

integrin binding (molecular function, GO:0005178)
- CD9: enables, ISS
- IL1B: enables, ISS
- CXCL12: enables, ISS
- PPIA: enables, ISS

integrin binding involved in cell-matrix adhesion (molecular function, GO:0098640)
- ITGB1: enables, ISS

interleukin-18 receptor binding (molecular function, GO:0045515)
- IL18: enables, ISS

iron ion binding (molecular function, GO:0005506)
- FTL: enables, ISS

kinase activator activity (molecular function, GO:0019209)
- EEF1A1: enables, ISS

kinase activity (molecular function, GO:0016301)
- C5NM73: enables, ISS

lipid binding (molecular function, GO:0008289)
- bax: enables, ISS

lipopolysaccharide immune receptor activity (molecular function, GO:0001875)
- TLR4: enables, ISS

lipoprotein lipase activity (molecular function, GO:0004465)
- LPL: enables, ISS

lipoprotein particle binding (molecular function, GO:0071813)
- LPL: enables, ISS

mRNA binding (molecular function, GO:0003729)
- PKM: enables, ISS

macrophage colony-stimulating factor receptor activity (molecular function, GO:0005011)
- CSF1R: enables, ISS

metallodipeptidase activity (molecular function, GO:0070573)
- MDP: enables, ISS

miRNA binding (molecular function, GO:0035198)
- QKI: enables, ISS

microtubule binding (molecular function, GO:0008017)
- GAPDH: enables, ISS
- BIRC5: enables, ISS

modified amino acid binding (molecular function, GO:0072341)
- MDP: enables, ISS

molecular condensate scaffold activity (molecular function, GO:0140693)
- TP53: enables, ISS

molecular_function (molecular function, GO:0003674)
- BLCAP: enables, ND

molybdopterin cofactor binding (molecular function, GO:0043546)
- XDH: enables, ISS

non-membrane spanning protein tyrosine kinase activity (molecular function, GO:0004715)
- FES: enables, ISS

norepinephrine binding (molecular function, GO:0051380)
- ADRB2: enables, ISS
- ADRB3: contributes to, ISS

outward rectifier potassium channel activity (molecular function, GO:0015271)
- KCNQ1: enables, ISS

oxidoreductase activity, acting on paired donors, with incorporation or reduction of molecular oxygen, reduced flavin or flavoprotein as one donor, and incorporation of one atom of oxygen (molecular function, GO:0016712)
- CYP1A2: enables, ISS
- CYP1A1: enables, ISS

oxygen binding (molecular function, GO:0019825)
- ALB: contributes to, ISS

oxysterol binding (molecular function, GO:0008142)
- CAV1: enables, ISS

pattern recognition receptor activity (molecular function, GO:0038187)
- TLR9: enables, ISS

peptide hormone receptor binding (molecular function, GO:0051428)
- PTH: enables, ISS

peptidyl-cysteine S-nitrosylase activity (molecular function, GO:0035605)
- GAPDH: enables, ISS

peptidyl-prolyl cis-trans isomerase activity (molecular function, GO:0003755)
- G3XEW6: enables, ISS
- PPIA: enables, ISS

phosphatidylinositol binding (molecular function, GO:0035091)
- FES: enables, ISS

phosphatidylinositol-4,5-bisphosphate binding (molecular function, GO:0005546)
- KCNQ1: enables, ISS

phosphoamidase activity (molecular function, GO:0050187)
- ALPL: enables, ISS; enables, ISS (occurs in brown adipose tissue; part of futile creatine cycle; positively regulates adaptive thermogenesis); enables, ISS (occurs in brown adipose tissue; part of futile creatine cycle; positively regulates adaptive thermogenesis; has input N-phosphocreatinate(2-); has output creatine zwitterion)

phosphoethanolamine phosphatase activity (molecular function, GO:0052732)
- ALPL: enables, ISS

phospholipase activator activity (molecular function, GO:0016004)
- C5NM73: enables, ISS

platelet-derived growth factor receptor binding (molecular function, GO:0005161)
- PDGFB: enables, ISS

potassium channel regulator activity (molecular function, GO:0015459)
- KCNE1: enables, ISS

progesterone 21-hydroxylase activity (molecular function, GO:0106309)
- CYP21: enables, ISS

promoter-specific chromatin binding (molecular function, GO:1990841)
- BMI1: enables, ISS
- TP53: enables, ISS

prostaglandin-D synthase activity (molecular function, GO:0004667)
- PTGDS: enables, ISS

protease binding (molecular function, GO:0002020)
- DPP4: enables, ISS

protein binding (molecular function, GO:0005515)
- APOBEC3CA: enables, IPI with UniProtKB:O93036 PMID:15911774
- G3XEW6: enables, ISS

protein heterodimerization activity (molecular function, GO:0046982)
- ITGB1: enables, ISS
- PAFAH1B1: enables, ISS

protein homodimerization activity (molecular function, GO:0042803)
- DPP4: enables, ISS
- bax: enables, ISS
- TLR9: enables, ISS
- MDH2: enables, ISS
- Q6X2S3: enables, ISS
- PDGFB: enables, ISS
- AGXT: enables, ISS
- BIRC5: enables, ISS

protein kinase activity (molecular function, GO:0004672)
- C5NM73: enables, ISS

protein serine/threonine kinase activator activity (molecular function, GO:0043539)
- CD40LG: enables, ISS

protein serine/threonine kinase activity (molecular function, GO:0004674)
- PIM1: enables, ISS

protein tyrosine kinase activity (molecular function, GO:0004713)
- FES: enables, ISS
- PKM: enables, ISS

protein-containing complex binding (molecular function, GO:0044877)
- MYC: enables, ISS
- TSHR: enables, ISS

protein-macromolecule adaptor activity (molecular function, GO:0030674)
- BRCA2: enables, ISS
- CD3E: enables, ISS

proton channel activity (molecular function, GO:0015252)
- MT-ATP6: enables, ISS

pyridoxal phosphatase activity (molecular function, GO:0033883)
- ALPL: enables, ISS

pyridoxal phosphate binding (molecular function, GO:0030170)
- ALB: enables, ISS

pyrophosphatase activity (molecular function, GO:0016462)
- ALPL: enables, ISS

pyruvate kinase activity (molecular function, GO:0004743)
- PKM: enables, ISS

receptor ligand activity (molecular function, GO:0048018)
- IAPP: enables, ISS
- ZP3: enables, ISS

retinoid binding (molecular function, GO:0005501)
- PTGDS: enables, ISS

retinol binding (molecular function, GO:0019841)
- RBP4: enables, ISS

ribonucleoprotein complex binding (molecular function, GO:0043021)
- MDM2: enables, ISS

sequence-specific DNA binding (molecular function, GO:0043565)
- ESR1: enables, ISS

serine-type endopeptidase activity (molecular function, GO:0004252)
- CELA1: enables, ISS
- PROC: enables, ISS

siRNA binding (molecular function, GO:0035197)
- TLR9: enables, ISS

signaling receptor activity (molecular function, GO:0038023)
- TSHR: enables, ISS

signaling receptor binding (molecular function, GO:0005102)
- DPP4: enables, ISS
- apM1: enables, ISS

single-stranded DNA binding (molecular function, GO:0003697)
- BRCA2: enables, ISS

sodium:phosphate symporter activity (molecular function, GO:0005436)
- SLC20A2: enables, ISS
- Slc20a1: enables, ISS

steroid 17-alpha-monooxygenase activity (molecular function, GO:0004508)
- CYP17A1: enables, ISS

steroid binding (molecular function, GO:0005496)
- ESR1: enables, ISS

steroid hydroxylase activity (molecular function, GO:0008395)
- CYP21: enables, ISS

structural constituent of bone (molecular function, GO:0008147)
- BGLAP: enables, ISS

structural constituent of cytoplasmic lattice (molecular function, GO:0140094)
- OOEP: enables, ISS

structural constituent of egg coat (molecular function, GO:0035804)
- ZP3: enables, ISS
- ZP2: enables, ISS
- ZP4: enables, ISS

structural constituent of ribosome (molecular function, GO:0003735)
- RPL24: enables, ISS

supercoiled DNA binding (molecular function, GO:0097100)
- PSIP1: enables, ISS

superoxide-generating NADPH oxidase activator activity (molecular function, GO:0016176)
- PDGFB: enables, ISS

thyroid-stimulating hormone receptor activity (molecular function, GO:0004996)
- TSHR: enables, ISS

thyroxine 5'-deiodinase activity (molecular function, GO:0004800)
- DIO1: enables, ISS

thyroxine 5-deiodinase activity (molecular function, GO:0033798)
- DIO1: enables, ISS

toxic substance binding (molecular function, GO:0015643)
- ALB: enables, ISS

transcription coactivator activity (molecular function, GO:0003713)
- PSIP1: enables, ISS

transferrin receptor activity (molecular function, GO:0004998)
- TFRC: enables, ISS

translation elongation factor activity (molecular function, GO:0003746)
- EEF1A1: enables, ISS

transmembrane receptor protein tyrosine kinase activity (molecular function, GO:0004714)
- KIT: enables, ISS

transmembrane signaling receptor activity (molecular function, GO:0004888)
- CD28: enables, ISS

triacylglycerol lipase activity (molecular function, GO:0004806)
- LPL: enables, ISS
- PNLIP: enables, ISS

tropomyosin binding (molecular function, GO:0005523)
- Q8HYJ1: enables, ISS

troponin C binding (molecular function, GO:0030172)
- Q8HYJ1: enables, ISS

troponin I binding (molecular function, GO:0031013)
- Q8HYJ1: enables, ISS

tubulin binding (molecular function, GO:0015631)
- BIRC5: enables, ISS

tyrosinase activity (molecular function, GO:0004503)
- TYR: enables, ISS

ubiquitin binding (molecular function, GO:0043130)
- MDM2: enables, ISS

ubiquitin protein ligase activity (molecular function, GO:0061630)
- MDM2: enables, ISS

unmethylated CpG binding (molecular function, GO:0045322)
- TLR9: enables, ISS

virus receptor activity (molecular function, GO:0001618)
- ACE2: enables, ISS

voltage-gated potassium channel activity (molecular function, GO:0005249)
- KCNQ1: enables, ISS
- KCNE1: NOT enables, ISS

xanthine dehydrogenase activity (molecular function, GO:0004854)
- XDH: enables, ISS

xanthine oxidase activity (molecular function, GO:0004855)
- XDH: enables, ISS

zinc ion binding (molecular function, GO:0008270)
- BMI1: enables, ISS
- TES: enables, ISS
- MDP: enables, ISS
- BIRC5: enables, ISS
